Gene set: Degeneration Of Lumbar Intervertebral Disc
Species: Homo sapiens
Database: Harmonizome dataset DisGeNET Gene-Disease Associations
Link: https://www.disgenet.org/browser/0/1/0/C0263874
Set type: disease
Association: gene-disease associations curated from genetic association studies
Measurement: genetic association by data aggregation from genome-wide association and other genetic association studies

Genes (47):
- MMP3 (matrix metallopeptidase 3)
- ADAMTS4 (ADAM metallopeptidase with thrombospondin type 1 motif 4)
- CDKN2A (cyclin dependent kinase inhibitor 2A)
- MMP2 (matrix metallopeptidase 2)
- ACAN (aggrecan)
- MMP13 (matrix metallopeptidase 13)
- SIRT1 (sirtuin 1)
- LAMC2 (laminin subunit gamma 2)
- COL1A1 (collagen type I alpha 1 chain)
- IL1B (interleukin 1 beta)
- COL9A3 (collagen type IX alpha 3 chain)
- TRPC3 (transient receptor potential cation channel subfamily C member 3)
- FAS (Fas cell surface death receptor)
- GDF5 (growth differentiation factor 5)
- VDR (vitamin D receptor)
- FGFR3 (fibroblast growth factor receptor 3)
- NOS3 (nitric oxide synthase 3)
- ASPN (asporin)
- TNF (tumor necrosis factor)
- IL18RAP (interleukin 18 receptor accessory protein)
- FGFR1 (fibroblast growth factor receptor 1)
- AKT1 (AKT serine/threonine kinase 1)
- IL10 (interleukin 10)
- ADAMTS3 (ADAM metallopeptidase with thrombospondin type 1 motif 3)
- IL1A (interleukin 1 alpha)
- COL11A1 (collagen type XI alpha 1 chain)
- HIF1A (hypoxia inducible factor 1 subunit alpha)
- ADAMTS5 (ADAM metallopeptidase with thrombospondin type 1 motif 5)
- VEGFA (vascular endothelial growth factor A)
- TNFRSF10A (TNF receptor superfamily member 10a)
- MMP1 (matrix metallopeptidase 1)
- CILP (cartilage intermediate layer protein)
- PPM1D (protein phosphatase, Mg2+/Mn2+ dependent 1D)
- CCN2 (cellular communication network factor 2)
- COL9A2 (collagen type IX alpha 2 chain)
- LEP (leptin)
- AKT2 (AKT serine/threonine kinase 2)
- CSF2 (colony stimulating factor 2)
- TSLP (thymic stromal lymphopoietin)
- GSR (glutathione-disulfide reductase)
- TP53 (tumor protein p53)
- CHST3 (carbohydrate sulfotransferase 3)
- PTK2B (protein tyrosine kinase 2 beta)
- IL4 (interleukin 4)
- IL6 (interleukin 6)
- TNFSF10 (TNF superfamily member 10)
- TGFB1 (transforming growth factor beta 1)
